GO0008090 retrograde axon cargo transport
Mus musculus, miEAA, miRWalk GO mature

microRNAs (7):
mmu-miR-136-5p, mmu-miR-15a-5p, mmu-miR-181a-5p, mmu-miR-301b-3p, mmu-miR-425-5p, mmu-miR-541-5p, mmu-miR-7b-5p
